IGFBP5
Homo sapiens, miEAA, NPInter mature

microRNAs (23):
- hsa-miR-548u
- hsa-miR-149-3p
- hsa-miR-92a-1-5p
- hsa-miR-1236-3p
- hsa-miR-203a-3p
- hsa-miR-3121-3p
- hsa-miR-211-5p
- hsa-miR-377-3p
- hsa-miR-320d
- hsa-miR-320c
- hsa-miR-320a-3p
- hsa-miR-617
- hsa-miR-618
- hsa-miR-331-3p
- hsa-miR-670-3p
- hsa-miR-4770
- hsa-miR-483-3p
- hsa-miR-204-5p
- hsa-miR-6088
- hsa-miR-143-3p
- hsa-miR-3183
- hsa-miR-320b
- hsa-miR-544b
